Organism: Homo sapiens
Source: Enrichr library Rummagene kinases
Set type: gene sets mined from supplementary tables of open-access papers
Resource: https://rummagene.com/

Genes (25):
- CYP26B1 (cytochrome P450 family 26 subfamily B member 1)
- PPARGC1B (PPARG coactivator 1 beta)
- PRDM16 (PR/SET domain 16)
- JAG1 (jagged canonical Notch ligand 1)
- CYLD (CYLD lysine 63 deubiquitinase)
- TUBB (tubulin beta class I)
- LRIF1 (ligand dependent nuclear receptor interacting factor 1)
- STAT5B (signal transducer and activator of transcription 5B)
- HNRNPCL2 (heterogeneous nuclear ribonucleoprotein C like 2)
- IL18R1 (interleukin 18 receptor 1)
- ZBTB46 (zinc finger and BTB domain containing 46)
- HNRNPCL4 (heterogeneous nuclear ribonucleoprotein C like 4)
- ITPKB (inositol-trisphosphate 3-kinase B)
- ZAP70 (zeta chain of T cell receptor associated protein kinase 70)
- GNAS (GNAS complex locus)
- NFATC2 (nuclear factor of activated T cells 2)
- CR1L (complement C3b/C4b receptor 1 like)
- PRKCA (protein kinase C alpha)
- CR1 (complement C3b/C4b receptor 1 (Knops blood group))
- APLF (aprataxin and PNKP like factor)
- HNRNPCL1 (heterogeneous nuclear ribonucleoprotein C like 1)
- CARD11 (caspase recruitment domain family member 11)
- DROSHA (drosha ribonuclease III)
- HNRNPC (heterogeneous nuclear ribonucleoprotein C)
- POU4F1 (POU class 4 homeobox 1)

Gene set: PMC6262310-Table 5.XLSX-miR-452-TGFBR2 TGFBR2
Study: PMC6262310
